Organism: Drosophila melanogaster
Source: FlyBase phenotype annotations (phenotypic class, or the anatomical structure affected)

Genes whose perturbation gives this phenotype (10):
- arm (armadillo): arm<8> (embryonic stage) PMID:20516152; arm<4> (embryonic stage) PMID:20516152
- DCP2 (Decapping protein 2): DCP2<del21> (absent, embryonic stage, germline clone, maternal effect) PMID:32007453
- Ge-1 (Ge-1): Ge-1<41> (absent, embryonic stage, germline clone, maternal effect) PMID:32007453
- gus (gustavus): gus<Z409> (maternal effect) PMID:12479811
- nkd (naked cuticle): nkd<42J1> PMID:16849595; nkd<59-60M1> PMID:16849595; nkd<2> PMID:16849595; 4 more
- Ostgamma (Oligosaccharide transferase gamma subunit): Ostγ<Δ239> (germline clone) PMID:29959918
- pav (pavarotti): pav<B200> (embryonic stage) PMID:20516152
- pbl (pebble): pbl<3> PMID:24198276
- Rho1 (Rho1): Rho1<72O> PMID:24198276
- tum (tumbleweed): tum<AR2> (embryonic stage) PMID:20516152

Further genes annotated to more specific terms (57):
- abd-A (abdominal A)
- Abd-B (Abdominal B)
- bcd (bicoid)
- brk (brinker)
- Cdk4 (Cyclin-dependent kinase 4)
- cnc (cap-n-collar)
- CycE (Cyclin E)
- cype (cyclope)
- D (Dichaete)
- dome (domeless)
- dsh (dishevelled)
- Dsp1 (Dorsal switch protein 1)
- Egfr (Epidermal growth factor receptor)
- en (engrailed)
- fs(2)mel2 (female sterile (2) maternal effect lethal 2)
- fs(2)mel4 (female sterile (2) maternal effect lethal 4)
- ftz (fushi tarazu)
- ftz-f1 (ftz transcription factor 1)
- gsb (gooseberry)
- gsb-n (gooseberry-neuro)
- gt (giant)
- Gug (Grunge)
- hb (hunchback)
- hh (hedgehog)
- hop (hopscotch)
- hry (hairy)
- Hsc70-4 (Heat shock protein 70 cognate 4)
- Ino80 (INO80 complex subunit)
- Kr (Kruppel)
- l(3)88EFh
- nanos (nanos)
- nej (nejire)
- oc (ocelliless)
- odd (odd skipped)
- pck (pickel)
- por (porcupine)
- prd (paired)
- ptc (patched)
- Raf (Raf oncogene)
- rho (rhomboid)
- run (runt)
- Sce (Sex combs extra)
- scw (screw)
- sgg (shaggy)
- slp1 (sloppy paired 1)
- slp2 (sloppy paired 2)
- smo (smoothened)
- Stat92E (Signal-transducer and activator of transcription protein at 92E)
- Su(dpp)YE10 (Su(dpp)YE10)
- tkv (thickveins)
- tor (torso)
- trk (trunk)
- tsl (torso-like)
- Ubx (Ultrabithorax)
- vah
- vcg
- wg (wingless)

Phenotype: abdominal ventral denticle belt
Ventral denticle belt of the larval abdominal segment. It is more complex, though similarly organized to the thoracic denticle belts. It exhibits a clear polarity, with the first and fourth rows oriented anteriorly, while the remaining are oriented posteriorly.
Identifier: FBbt:00002920
Parent terms: is a ventral denticle belt; part of larval abdominal segment
Child terms with annotated genes: abdominal 1 ventral denticle belt (35); abdominal 2 ventral denticle belt (37); abdominal 3 ventral denticle belt (36); abdominal 4 ventral denticle belt (47); abdominal 5 ventral denticle belt (41); abdominal 6 ventral denticle belt (39); abdominal 7 ventral denticle belt (36); abdominal 8 ventral denticle belt (29); abdominal 9 ventral denticle belt (5)
